# PMC10243915-uxad037 Suppl Supplementary Table S1B-Table s3b.pdf-177-SP2 SP2

Organism: Homo sapiens
Source: Enrichr library Rummagene transcription factors
Set type: gene sets mined from supplementary tables of open-access papers
Resource: https://rummagene.com/

Genes (33):
- CCL3 (C-C motif chemokine ligand 3)
- OBP2B (odorant binding protein 2B)
- ACTR3B (actin related protein 3B)
- KIF2C (kinesin family member 2C)
- CNTN1 (contactin 1)
- S1PR4 (sphingosine-1-phosphate receptor 4)
- MALSU1 (mitochondrial assembly of ribosomal large subunit 1)
- CCL3L3 (C-C motif chemokine ligand 3 like 3)
- PSMD3 (proteasome 26S subunit, non-ATPase 3)
- TAP1 (transporter 1, ATP binding cassette subfamily B member)
- SETBP1 (SET binding protein 1)
- SH2D4B (SH2 domain containing 4B)
- CCL3L1 (C-C motif chemokine ligand 3 like 1)
- EPS8L1 (EPS8 signaling adaptor L1)
- AMER3 (APC membrane recruitment protein 3)
- GABRG2 (gamma-aminobutyric acid type A receptor subunit gamma2)
- PDIA3 (protein disulfide isomerase family A member 3)
- PDE4B (phosphodiesterase 4B)
- KANK3 (KN motif and ankyrin repeat domains 3)
- NAF1 (nuclear assembly factor 1 ribonucleoprotein)
- ELP2 (elongator acetyltransferase complex subunit 2)
- SPCS3 (signal peptidase complex subunit 3)
- ZNF865 (zinc finger protein 865)
- BMAL1 (basic helix-loop-helix ARNT like 1)
- EFHD2 (EF-hand domain family member D2)
- MTA3 (metastasis associated 1 family member 3)
- ANKRD52 (ankyrin repeat domain 52)
- IDH1 (isocitrate dehydrogenase (NADP(+)) 1)
- CCL18 (C-C motif chemokine ligand 18)
- CARD19 (caspase recruitment domain family member 19)
- ADAMTS9 (ADAM metallopeptidase with thrombospondin type 1 motif 9)
- WASHC4 (WASH complex subunit 4)
- OBP2A (odorant binding protein 2A)

Study: PMC10243915
